Organism: Candida albicans SC5314
Source: Gene Ontology annotations
Aspect: biological process
Evidence codes: IBA biological aspect of ancestor; IEA electronic annotation

Genes annotated directly (2):
- CAALFM_C206090WA (uncharacterized protein): involved in, IBA
- CAALFM_CR08680CA (uncharacterized protein): acts upstream of or within, IEA

Further genes annotated to more specific terms (10):
NPR2, CAALFM_C702090CA, YPK1, SNF1, TSC2, CAALFM_CR01130WA, IML1, GCN2, GCN3, CAALFM_C104780CA

GO term: negative regulation of TOR signaling
Any process that stops, prevents, or reduces the frequency, rate or extent of TOR signaling.
Identifier: GO:0032007
Synonyms: down regulation of TOR signaling pathway; down-regulation of TOR signaling pathway; downregulation of TOR signaling pathway; negative regulation of target of rapamycin signaling pathway; negative regulation of target of rapamycin signalling pathway; negative regulation of TOR signaling pathway
Parent terms: is a regulation of TOR signaling; is a negative regulation of intracellular signal transduction
Regulates: negatively regulates TOR signaling
Child terms with annotated genes: negative regulation of TORC2 signaling (1); negative regulation of TORC1 signaling (10)
